Set: positive regulation of cilium assembly
Species: Homo sapiens
Database: Harmonizome dataset GO Biological Process Annotations 2023
Description: Any process that activates or increases the frequency, rate or extent of the formation of a cilium. (Gene Ontology, GO_0045724)
Link: http://amigo.geneontology.org/amigo/term/GO_0045724
Set type: biological process
Association: gene-biological process associations from curated gene annotations
Measurement: association by literature curation

Genes (23):
- APEX1 (apurinic/apyrimidinic endodeoxyribonuclease 1)
- ARHGAP35 (Rho GTPase activating protein 35)
- BBS4 (Bardet-Biedl syndrome 4)
- CCDC88A (coiled-coil and HOOK domain protein 88A)
- CCP110 (centriolar coiled-coil protein 110)
- CEP120 (centrosomal protein 120)
- CEP135 (centrosomal protein 135)
- CROCC (ciliary rootlet coiled-coil, rootletin)
- ENTR1 (endosome associated trafficking regulator 1)
- FUZ (fuzzy planar cell polarity protein)
- GSK3B (glycogen synthase kinase 3 beta)
- HTT (huntingtin)
- IFT20 (intraflagellar transport 20)
- IFT88 (intraflagellar transport 88)
- KCTD17 (potassium channel tetramerization domain containing 17)
- MARK4 (microtubule affinity regulating kinase 4)
- PPP1R35 (protein phosphatase 1 regulatory subunit 35)
- SAXO1 (stabilizer of axonemal microtubules 1)
- SEPTIN7 (septin 7)
- SEPTIN9 (septin 9)
- TAPT1 (transmembrane anterior posterior transformation 1)
- WRAP73 (WD repeat containing, antisense to TP73)
- ZMYND10 (zinc finger MYND-type containing 10)
